Pathway: BIOCARTA_BOTULIN_PATHWAY
Species: Rattus norvegicus
Database: MSigDB C2, Enrichment Map gene sets
Note: members projected from human orthologs

Genes (5):
Chrm1, Chrna1, Snap25, Stx1a, Vamp2
